# NONMMUG011730

Organism: Mus musculus
Source: miEAA, NPInter precursor

microRNAs (2):
- mmu-mir-212
- mmu-mir-375
